Organism: Escherichia coli K-12
Source: Gene Ontology annotations
Aspect: biological process
Evidence codes: IBA biological aspect of ancestor; IDA direct assay; IEA electronic annotation; IMP mutant phenotype

Genes annotated directly (5):
- malF (maltose ABC transporter membrane subunit MalF): acts upstream of or within, IDA PMID:6997044 | involved in, IDA PMID:2026607; IBA
- malK (maltose ABC transporter ATP binding subunit): acts upstream of or within, IDA PMID:6997044 | involved in, IDA PMID:2026607; IBA
- malE (maltose ABC transporter periplasmic binding protein): acts upstream of or within, IMP PMID:6997044 | involved in, IDA PMID:2026607; IBA
- malG (maltose ABC transporter membrane subunit MalG): acts upstream of or within, IDA PMID:6997044 | involved in, IDA PMID:2026607; IBA
- lamB (maltose outer membrane channel/phage lambda receptor protein): involved in, IDA PMID:6444720; IEA

Complexes and other annotated entities (1):
- Maltose ABC transporter complex: involved in, IDA PMID:2026607

GO term: maltodextrin transmembrane transport
The directed movement of maltodextrin, any polysaccharide of glucose residues in beta-(1,4) linkage, across a membrane.
Identifier: GO:0042956
Parent terms: is a dextrin transport
